Organism: Homo sapiens
Source: DisGeNET, all sources
Class: Finding

Score 0.1 to 0.3 (11):
GATA4 OPHN1 TACR3 TRRAP PIGQ CILK1 SMCHD1 RTTN SIN3A SAMD9 TOE1

Disease: Small penis
UMLS: C0240701
